# 15965474

Organism: Homo sapiens
Source: miEAA, miRBase Pubmed precursor

microRNAs (91):
hsa-mir-146b hsa-mir-181d hsa-mir-193b hsa-mir-202 hsa-mir-20b hsa-mir-329-1 hsa-mir-329-2 hsa-mir-362 hsa-mir-363 hsa-mir-365a hsa-mir-365b hsa-mir-409 hsa-mir-410 hsa-mir-432 hsa-mir-450a-1 hsa-mir-450a-2 hsa-mir-452 hsa-mir-485 hsa-mir-488 hsa-mir-489 hsa-mir-490 hsa-mir-491 hsa-mir-492 hsa-mir-493 hsa-mir-494
hsa-mir-495 hsa-mir-496 hsa-mir-497 hsa-mir-498 hsa-mir-499a hsa-mir-500a hsa-mir-501 hsa-mir-502 hsa-mir-503 hsa-mir-504 hsa-mir-505 hsa-mir-506 hsa-mir-507 hsa-mir-508 hsa-mir-509-1 hsa-mir-509-2 hsa-mir-509-3 hsa-mir-510 hsa-mir-511 hsa-mir-512-1 hsa-mir-512-2 hsa-mir-513a-1 hsa-mir-513a-2 hsa-mir-514a-1 hsa-mir-514a-2
hsa-mir-514a-3 hsa-mir-515-1 hsa-mir-515-2 hsa-mir-516a-1 hsa-mir-516a-2 hsa-mir-516b-1 hsa-mir-516b-2 hsa-mir-517a hsa-mir-517b hsa-mir-517c hsa-mir-518a-1 hsa-mir-518a-2 hsa-mir-518b hsa-mir-518c hsa-mir-518d hsa-mir-518e hsa-mir-518f hsa-mir-519a-1 hsa-mir-519a-2 hsa-mir-519b hsa-mir-519c hsa-mir-519d hsa-mir-519e hsa-mir-520a hsa-mir-520b
hsa-mir-520c hsa-mir-520d hsa-mir-520e hsa-mir-520f hsa-mir-520g hsa-mir-520h hsa-mir-521-1 hsa-mir-521-2 hsa-mir-522 hsa-mir-523 hsa-mir-524 hsa-mir-525 hsa-mir-526a-1 hsa-mir-526a-2 hsa-mir-526b hsa-mir-527
